Organism: Homo sapiens
Source: DISEASES (Jensen lab), knowledge channel; confidence from 1 to 5

Genes annotated directly (2):
- RAX2 (retina and anterior neural fold homeobox 2): confidence 4, UniProtKB-KW
- TLR4 (toll like receptor 4): confidence 4, UniProtKB-KW

Genes annotated directly: confidence 5, MedlinePlus (19):
APOE, ASPM, BEST1, CETP, CFHR1, CFHR2, CFHR3, CFHR4, CFHR5, COL10A1, COL8A1, ELOVL4, F13B, FILIP1L, FRK, LIPC, MAP2, TIMP3, TNFRSF10A

Genes annotated directly: confidence 5, MedlinePlus | confidence 4, UniProtKB-KW (14):
- ABCA4 (ATP binding cassette subfamily A member 4)
- ARMS2 (age-related maculopathy susceptibility 2)
- C2 (complement C2)
- C3 (complement C3)
- C9 (complement C9)
- CFB (complement factor B)
- CFH (complement factor H)
- CFI (complement factor I)
- CST3 (cystatin C)
- CX3CR1 (C-X3-C motif chemokine receptor 1)
- ERCC6 (ERCC excision repair 6, chromatin remodeling factor)
- FBLN5 (fibulin 5)
- HMCN1 (hemicentin 1)
- HTRA1 (HtrA serine peptidase 1)

Term: age related macular degeneration
A degeneration of macula and posterior pole that is characterized by a loss of vision in the center of the visual field (the macula) resulting from damage to the retina and resulting in blurring of the sharp central vision.
Identifier: DOID:10871
Synonyms: age related maculopathies; age related maculopathy; senile macular degeneration; senile macular retinal degeneration
Parent terms: is a autosomal dominant disease; is a degeneration of macula and posterior pole
Child terms with annotated genes: Stargardt disease (2)
